PPARG
Homo sapiens, Harmonizome dataset JASPAR Predicted Human Transcription Factor Targets 2025

peroxisome proliferator-activated receptor gamma. This gene encodes a member of the peroxisome proliferator-activated receptor (PPAR) subfamily of nuclear receptors. PPARs form heterodimers with retinoid X receptors (RXRs) and these heterodimers regulate transcription of various genes. Three subtypes of PPARs are known: PPAR-alpha, PPAR-delta, and PPAR-gamma. The protein encoded by this gene is PPAR-gamma and is a regulator of adipocyte differentiation. Additionally, PPAR-gamma has been implicated in the pathology of numerous diseases including obesity, diabetes, atherosclerosis and cancer. Alternatively spliced transcript variants that encode different isoforms have been described. [provided by RefSeq, Jul 2008] (NCBI Entrez Gene Database, 5468)

Link: https://ncbi.nlm.nih.gov/gene/5468
Set type: transcription factor
Association: target gene-transcription factor associations predicted using known transcription factor binding site motifs
Measurement: association by computational motif search

Genes (2500):
TRPM4, H4C15, OPN1MW3, DKKL1, H3C7, CASP7, CD209, H2AC11, PRR20E, CD163L1, KLKB1, TRIM5, OR56A3, SLC49A3, PRSS33, KCNJ14, PCYT1A, COQ8B, EMILIN1, MARK4, PDE4C, TSPY10, SLC43A2, NHLRC1, VDAC2,
APLNR, PERM1, DNAJC8, C3, MUSK, HYAL4, ST3GAL4, LRRC25, EGFL7, CNOT6, SUPT20HL2, OR4F17, ST7L, FAM25G, DDX18, GLIS2, NOB1, CLK4, PPM1N, PROC, SLC51B, LCNL1, FITM2, KRTAP12-2, MROH7,
KLHDC8B, SDF4, LRIT2, TMEM39A, TBC1D3I, PTPMT1, CXCR1, TTF2, APOH, DCHS1, H3C13, OR1Q1, CIMAP1A, IL25, KCNJ18, GNA12, TMEM129, GPR174, PPP5C, AFG1L, MEP1B, SLC25A15, TUB, SLC15A3, PRPH2,
LILRA6, VASP, ROPN1B, IFITM10, KLHL30, SPATA21, PARS2, NUF2, MCM7, HHAT, GRIFIN, USP9Y, FAM133B, PRKG2, KLK15, CFTR, MSMP, TMEM26, OSBP2, SEC14L3, PRAMEF14, GTF2IRD1, IFT88, PUM2, CD7,
REXO2, PRAMEF13, NANOG, PHGDH, CLK3, DNAH1, CEACAM21, MOAP1, LYSET, ZNF2, LIPN, STARD5, SPPL2C, SCGB1D4, POC1B-GALNT4, TMEM167B, ENO1, NT5DC2, PSEN2, POLGARF, KRTAP2-2, KLK5, MPZ, LAPTM5, MORN4,
RNASEH2A, SRGAP2, NSMCE3, TFF2, LIMK1, IGFL4, SARM1, MIA3, TNFRSF13B, MYOCOS, FBXL15, TMT1B, CDR2L, CLCF1, PNMA3, NPIPA5, LCN12, ALG9, TXNL4B, SLC39A13-AS1, FAM236C, PLEKHM2, TAF3, PDPK1, KRTAP2-3,
GRIN2D, PLAAT3, OCSTAMP, ECT2L, CNNM4, KCTD6, MAP4K2, ZNF613, LRPAP1, CPNE9, ENTPD1, ATXN10, NXPE4, TBC1D3G, LINC02762, ZNF679, GPKOW, LSMEM2, SATL1, ZNF711, CEP295NL, POM121, MATN1, CD1E, ADSL,
SIGLEC9, AWAT1, SAMD10, ERO1B, OR8B4, SDSL, SCOC, TBCEL, TRMT1L, SLC8B1, LINC02854, LOXHD1, MLXIPL, KANSL1, POGLUT1, CHURC1-FNTB, C5AR1, TERF2, ZNF705G, SLC29A1, SLC16A5, TOMM5, HRNR, DCAF10, SIX6,
PRKRIP1, CENPT, DNAJC4, ACOD1, MIURF, PRR30, HCRT, FCN2, LEP, PPP1R1B, CGAS, IL3RA, FAM227A, NDUFAF3, SLC20A2, DCAF4L2, TELO2, CLDN25, MRPS34, SLC6A18, NPIPB7, RPL27, SPATA16, LGALS9, ZDHHC8,
WASL-DT, SCYGR8, OR2C1, CLDND2, TBC1D26, MEIOB, LAS1L, KLC3, GAL3ST3, HYAL2, IL17RB, CD300LF, AFF2, TTI1, RPRD1B, FFAR3, SLC9A7, TIMM10, GOLGA6L10, DDI2, TPGS1, CDC14C, ZNF324B, TPSD1, SCGB1C2,
MICALL1, CHAMP1, SELENOM, UNC45B, PPP2R5D, NELFCD, BCKDHA, NKAPD1, SLC38A3, PABPN1L, MAPK6, UQCR11, TGM4, ZNF430, RNF183, DHRS11, SAAL1, LY75-CD302, NANOS1, GINS3, PPP1R27, BIVM-ERCC5, BIVM, FMOD, ZNG1A,
NUTM2G, DCUN1D1, OXSR1, BASP1, SH2D3C, NISCH, BSG, HECTD3, NSMCE1, PCNX4, ZP2, DOLPP1, CXCL13, SELENOI, CLPP, ASAH2B, MAGOHB, KRT78, ATF7IP2, POLR3A, HOOK2, PTPRN, TACR1, REXO5, ZNF331,
LRRC10B, CPNE5, ACTL9, RAB43, SFTPA2, MRPL13, HAVCR1, TAC4, CAV3, FGF13, SNTG1, FAHD2B, MGME1, TLR3, OR10K2, TMPRSS2, BMP15, PSMB3, MND1, SERPINA9, NUP160, FBXO32, PRSS58, RNF114, PCGF2,
TOLLIP, HSD17B10, SWI5, SOX10, SELENOO, DHDDS, TSPAN32, ZNF730, VPREB3, FRRS1, TSNAX-DT, DLX3, DENND1C, EVA1C, JPH2, ANAPC15, DSTN, ZNF724, EPB41L1, PINX1, ACSM1, SLC39A13, ENSA, GAPDH, ASPRV1,
YOD1, FAM187B, PIGU, LENG8, CTSA, GSTT2B, GRTP1, AP4E1, TNS2, NAT8, SIGLEC14, PAXBP1, GP1BA, PERP, SIGLEC5, OR6M1, SLC16A10, TSSK6, THUMPD3, UCMA, BEX5, PLA2G6, TSPAN11, AGAP5, LACRT,
PRKD2, AMER2, FUT7, KRT73, PIGS, ACER1, ANKRD42-DT, RAB40A, RFX7, AMER3, TSSK1B, ARAP2, PRRG1, MIB1, LOC107985101, OR4L1, KRT2, TGM2, MPO, SHF, PFDN1, OTUD6A, MBD6, HTR3C, FCRLB,
PRSS53, PADI3, TCEAL9, CRYBA4, IL4R, GDNF, CD300C, DDIT4L, GJD3, ZNF528, SVOPL, ANKRD53, SLC45A1, SNX31, MAN2A2, VKORC1L1, CLEC11A, VWA5B1, GPR3, LSP1, IQGAP1, PROP1, DNAAF4, MRFAP1L2, HLA-DMB,
TRAPPC8, TMEM74B, CELF3, ALG10B, CCDC192, TSR3, PLOD1, RPLP2, RPL7L1, RPL10A, LY6L, LLGL2, MYOZ3, NUDT15, FAM156A, ADIG, ESCO2, GPR33, ELOF1, UBOX5, LIPJ, CIMAP1C, CCDC183, ODF4, RAP1B,
FICD, MUC5B, TRO, CATSPER4, TAB3, MYL11, CLXN, ZNF418, GLO1, STK11, USP32, DPY30, CSTB, FAM199X, OXT, STK4, CA7, ALDH7A1, GIPR, HSD17B1, PTRH1, NANOGNB, KLHL4, CD22, HSDL2,
OBSCN, NMRK2, FRG1, MBNL1, TRIM65, IQCF6, PHF19, OTULIN-DT, MRO, GAGE12B, TNFAIP8, PRICKLE1, KDELR1, CLSTN1, ASZ1, SLC49A4, SMIM22, MAN2B1, FES, NLRP2, OSGIN2, SLC35G6, WDR83, CAPN11, SEPTIN12,
KIAA1210, NPBWR1, PIH1D2, CYP2B6, MTHFSD, TESK1, LKAAEAR1, WSCD1, OBP2B, OR52E6, COPS5, SPINK8, SULT1A1, DEDD2, SOSTDC1, CHRNA2, GULP1, R3HCC1L, ZNF768, BIRC7, CCDC146, RNF150, CDK4, P3R3URF, LNCEGFL7OS,
GOLGA8R, GOLGA8O, ZNF41, SLC25A45, PIGN, CCR6, GC, LYPD3, ALPK3, GPR22, CD300A, CD93, CDSN, HAL, RPTN, CEP72, CRY2, MYOG, ABO, SLC25A2, GOLGA8K, ZNF622, ATP1A2, ATCAY, RGS8,
CCDC22, GTF2F2, NTM, EIF5AL1, SNCAIP, CDHR2, HMGB2, OR8K5, ZNF250, ACER3, WDR97, ZNF146, SCGB2A2, EPS8L2, OBI1, PRAMEF26, ATG2A, TRIM32, DLEU7, ZNG1F, HPCA, ANGPTL2, SCTR, COX15, PPP2R5B,
RPSA2, CD37, P2RY4, SPDYE8, ANKRD2, RNF19A, OR2A4, DUT-AS1, ZNF429, ITGB7, ASS1, ENTPD3, OR10T2, TP53INP2, GAD2, IL7R, KBTBD3, CNPY1, TRPM1, TIAM1, KRT79, TACR3, MEFV, SH3BGRL, KLF5,
PMPCB, PRDX4, TBC1D3, TBC1D3B, ANGPTL8, MISP3, PBLD, TM7SF2, RBAK-RBAKDN, MPZL1, ATOH8, ZFP90, NRN1L, RPS6KL1, PAIP1, KRT75, OR52E8, TSPAN6, TBC1D28, SUCO, OSBPL7, HSPA12B, MYH6, TSACC, GPRASP1,
TREX1, GTF3C3, BMAL1, ADGRD2, KRT1, PISD, SPNS3, RHOQ, SYCP2, TMEM135, LAMP1, KIF20A, LCA5, FECH, DNLZ, KRT82, ST6GALNAC4, ADORA3, DSPP, BTBD17, ZNF761, REPS2, CAPZA2, FNDC9, GLMN,
DTNA, CYP4F3, OR2T34, DKC1, AREG, TPO, GSTT2, CBY3, ATP13A3, ZNG1B, SLC17A1, CPLX2, RASL11A, DSN1, KCTD11, CDK18, LGR6, GOLGA6L4, PLSCR3, INPP5B, LGALS3, LHCGR, CDH26, PHF1, OR4D10,
RTP1, NUP205, ETF1, CD63, CDK2, FAM162B, POP7, HOXC11, SCEL, RSPH9, LMAN1L, KRTAP19-2, PLP2, LRRC59, ANKHD1-EIF4EBP3, ANKHD1, SGSM1, GTF2B, SMARCC2, PSMA1, SLC22A7, SEC24D, SGTA, CACNB3, PDE3B,
VAMP5, CD79A, OXSM, ADAMTSL5, STRA8, ASB17, LRG1, SNAP47, CYP4V2, INAVA, SLF2, TSPAN16, GOLGA6A, CAMK2D, LCN8, KRTAP9-1, OGFOD2, MMGT1, MEX3D, GTSF1, HELQ, MRPS18C, POU3F4, GRIK5, ABRACL,
ETV4, SHD, TP53RK, LILRA5, ZNF284, RPS11, CD59, RFX2, ETNK1, P4HA3, FKBP9, GRK3, LHX3, EME1, MRPL41, HRH2, MAGEB2, GPR137, DDX3Y, PANK2, ZNG1E, MSMB, PSG6, ASTL, TREH,
URI1, POLI, OR10A5, SLC6A1, VWA5A, ALPP, DOCK2, GABRR3, NLRC3, MRGPRE, DPPA5, RFLNA, NACC1, TSLIG3A, COPS4, TMEM132A, MFSD6L, PRSS54, DDX10, CCL5, SWT1, VPS45, GNPDA1, SRPK2, TSTD1,
AK7, SMIM44, RFFL, FAT2, DNPEP, TIGD7, RBFOX1, P2RX7, KCNJ16, SOX30, PRSS23, OR2G3, DNAJC3, MTMR4, MPPED1, VWA3B, ZNF138, RDH16, KPTN, THAP3, FUCA2, MRPL3, TMEM232, PNPLA2, TFF1,
FKBPL, GNG14, MPC1, IGIP, SOS1, ITGB8, RPL37A, NFATC2IP, LIN28A, UBR2, GPR176, LYPLA1, SBF1, GPRIN1, THRAP3, FAM180B, LDHA, GOT2, TPRA1, CFAP157, OR52N2, GP6, ARHGAP23, TAS2R40, UBASH3A,
TDRD3, MINDY4, MINAR2, RETN, GSTA2, SIAH1, TP53AIP1, CMTM3, UBAP2L, COL5A2, UROD, ZFYVE26, GNG12, WTIP, SPSB4, OR5C1, DDTL, NCLN, SYT14, GOLGA8G, MRGPRG, SPATA12, SAFB2, MIEN1, ALDH3B2,
KRT222, BLVRA, KRTAP10-8, NBR1, UBR7, GNB2, SPATC1L, TSFM, ETFA, TDRD1, RPL3L, UQCRFS1, FPR2, CDS2, GON7, IRAG1, CHCT1, STOM, CCL18, SHISA4, IRGC, CYP8B1, MTO1, ITPKC, ST18,
KRTAP9-7, PITRM1, AKAP14, IMPDH2, RFESD, FGD2, GDF2, MS4A5, RMP64, RD3L, PVR, PRR15L, PGM3, PTMA, HABP2, FOXD3, UBAP1, LTBP1, C1QTNF5, TYW1, SHISAL1, AZIN1, KRTAP3-1, TMEM37, TMEM139,
PCDHGA3, WFDC9, ATIC, ZSCAN4, AP1S2, ZNF154, CCDC85A, PHKG1, ATXN7L2, LRRC72, MYG1, ZNF723, BLOC1S1, SMIM15, LRP3, RAD51B, POLD4, APOD, GPNMB, NUDT10, CYP4F11, OLFM4, MOCS1, JAGN1, CCDC121,
CKMT2, PNO1, MAML1, CBX6, ARPC5L, WFDC6, FIS1, AP3M2, CCDC159, BATF2, SNX11, RPL35, PPARGC1B, SLC25A14, ATP5PF, CNRIP1, CYP2D7, UBA52, RABGEF1, IFITM5, SCGB1D2, CDHR5, SLITRK4, NPIPB5, NUDT21,
CSMD3, CRB3, PRMT3, LYPD6B, RBM15, PIGC, PRKCA, PDZK1IP1, CCND3, PPP2R2B, APOBEC3G, KRT80, ZNF728, OTOF, PRTN3, ZNF846, ZNF598, BECN2, EXOSC5, CDC42SE2, PORCN, OR10G3, CDCP2, DHRS7, NPW,
SSH3, NKG7, ZNF14, HSH2D, ADSS1, ATP5MGL, KRTAP1-5, UBE2L3, SLC14A1, TMEM59, FUT6, MT1A, OPN1SW, TCN2, GCSAML, GRM7, RNF2, ICOS, CD74, MBLAC2, OR2A42, LMAN2, HDX, IL12RB1, GGT6,
COX6B1, DDX19B, SLC48A1, PES1, AARS1, GBA1, HLA-DQB2, STAMBP, KDM8, HPX, LMNB1, SSX7, SSX1, KAT5, OSR2, DIS3L, TIMM22, KHDRBS1, TMEM145, POLR2B, TOE1, LRRC28, TTC23, RIBC2, SPRR3,
TMEM33, USP18, STIM1, CHCHD10, STAT5A, GABRR1, TRIM50, HILPDA, NPIPB15, DEFB112, TARBP2, MSANTD3-TMEFF1, SMC1B, COA1, DYRK1B, TMEM229B, PTPRM, CSF2, FKBP6, STAT1, H2BC13, GPR62, GPR61, AQP12B, SNCG,
COMT, BPY2B, NODAL, NDUFA13, RABL6, GPER1, MMP2, BPY2, GPHB5, SLC39A9, SSTR2, BCL7C, SLC22A11, CHORDC1, VASH1, TXNRD2, TEDDM1, UTP11, POC1B, NYX, ZNF141, AP4B1, ARHGAP27, HMOX2, ABHD3,
OR10W1, AHSG, ACSM2A, LDHC, ZFAND4, TUFT1, KIF22, PGAP1, OR2Z1, GABARAPL2, NPIPB8, CEP43, BNIP5, H2BC12L, ZNF605, CHCHD5, SEC14L6, LYG1, CHFR, SUN2, PAQR5, SLC5A5, CYSRT1, TAX1BP1, SS18,
FGL2, PPP1CA, DNAL4, ZMYM2, TMEM126A, UBN2, EEF1AKMT3, GREP1, LGALS9C, ELP6, SLC25A36, FLRT1, CD99L2, OR10J1, KCNC2, AZIN2, AK2, CBR1, KIF19, SELENBP1, ZNF765, RNF39, ANKRD24, ADCK1, PLEKHG6,
IZUMO1, NUBP2, PCSK1N, GFUS, CFAP410, PLPPR1, DMAC1, IGF2R, RAB33B, EAF1, WDR18, SLC38A9, RARA, KRT15, CERCAM, GLT6D1, ZNF66, GUCA2A, ARL4D, NLRP9, CA1, XCL1, GOLGA2, GOLGA6L9, DEPTOR,
ZNF257, PLD4, TINAG, NCKIPSD, SEPTIN5, TEX13D, ATP7A, PFN3, DDA1, SIGLEC10, PGK1, ETNPPL, PLAU, PMM2, TFAP2B, LIMS1, ZNF212, CCDC74A, RIOK3, ORMDL2, MAFF, UBA7, SLMAP, MOV10, U2AF2,
CATSPERB, TOGARAM1, NIBAN1, SPMIP2, TEX26, MOB4, ODF2, CDKN3, LYSMD3, UBC, KRT40, ADGRV1, TRAF3, IKZF2, RASSF6, RIMBP3B, PKMYT1, NRAS, TNNI3, CCNJL, TOM1L1, CLEC12A, DNAI1, MOSPD3, PCDHB11,
CCDC47, CSGALNACT1, JAML, LCE7A, OTULIN, HNRNPA0, SH3GLB1, ANKRD65, BANK1, AK8, CLCA1, TMEM86B, KIR2DS4, NDUFAF1, TSC1, HBZ, TNFRSF4, SSTR5, NOL4, ZNF506, GGCX, PTEN, CLDN5, SCN4A, C1QTNF4,
GATA2, FASTKD5, JADE1, CLDN11, HSFX2, MRGPRF, PRSS38, FCRL6, PSMA3, MANBAL, TSKS, LRIG3, MDN1, PARM1, SCAF1, CSMD2, MUC1, TEX13B, GOT1L1, NR1H3, FCGR2B, FCGR2C, RABEP1, TLR9, OPN5,
MTFP1, BCL11B, INTS15, DYNC1I1, ERH, UVSSA, HERC3, MGRN1, DUSP22, STMND1, NAT14, DBI, ZNF480, ZNF566, FTSJ1, CHRNB4, CLEC16A, S100A5, BHLHE40, KCNMB1, MAP7D1, TEX13A, PLAGL1, CTRL, MAS1L,
IL36B, IRF6, RAB11FIP3, MASP2, SND1, ZSCAN5C, GCHFR, DPH5, NCR3, TPPP3, TADA1, ZNF627, UGT2B17, PRAMEF11, EDA2R, SARNP, TEX30, RAB28, TMEM215, SLC25A23, SLC25A26, IQSEC3, RNASE8, EMCN, SIRAL2,
ARSF, GFRA4, EGFL6, DDX49, MAG, SFT2D3, DLST, CCDC196, LEUTX, HSD17B14, CST5, CMC2, CLIC3, FBXO31, CEACAM18, CDC50B, HS3ST3B1, EIF3I, OR6B2, FARSA, ATP1A3, ACIN1, TMEM191B, ROBO1, AGTR2,
PPP1R15A, RNPEP, SLC10A1, ZNF705B, ZNF444, PPP4R3C, SPEM3, SMPD4, KLHDC3, INMT, PSG4, AKR7A3, HPD, WFDC5, ZNF626, SWAP70, A3GALT2, GNG7, ONECUT1, ZMYND15, MECR, TLCD1, NTNG2, NLRP3, RFX6,
GNPTG, CA14, NAA15, SYCE2, TNFSF13, SPDYE6, COX7B, CUL5, CBLN3, ZNF256, FAM131C, PYROXD2, SYT12, TREX2, SMIM33, CATSPERT, DCD, PCDHGA8, MRAP, DVL2, PTGIR, CRABP2, DEFB119, ZNF217, POTEJ,
ZNF165, UGGT1, AIRE, SEC24C, MEI1, CCL1, AZGP1, OR1A2, TRIM10, LYRM7, FBXW12, ID1, UBE2E2, ADORA2A, LTN1, ZNF414, AMER1, B4GALNT2, CT45A10, DNAJC13, SYNE4, UTP3, CABP7, SMYD4, TRIM23,
NRBP1, WDR86, SARS2, KCNE2, TJP2, ANKZF1, HORMAD2, PON3, ATG9A, SUCLA2, NTRK1, MRPL4, CCDC126, METTL4, MOV10L1, SMCP, SLC22A8, ABCA9, NDC80, ANO4, PLA2G2E, RIPK1, NCR1, CLDND1, NIPAL4,
LHFPL3, RSPRY1, KRTAP5-10, CELSR2, FRMPD2, ANXA1, EFEMP2, DPH6, SPIN3, EMC9, TTPAL, MOGAT3, TMEM151A, RPS12, OR51B2, OAT, ZNF253, DERA, HSBP1, MKLN1, DUSP9, LCE3A, PSME3IP1, GARIN6, KDM1A,
NICN1, WDR11, IP6K2, TF, TRMU, EFHD1, SLC47A1, LCE6A, EFHC1, HGFAC, SGCG, KCNE1, ABCG5, CC2D2B, SNAP25, CABLES2, CD160, MTRF1L, SERGEF, PANX3, TMEM239, TEK, SORL1, MED26, HIP1R,
TWNK, KNL1, ITGA2B, NT5DC4, BPY2C, SORCS1, WDR3, NPFFR1, EFCAB8, TM9SF3, UGT3A2, SUN3, ARMCX1, COMTD1, FLNB, KRTAP13-1, ITIH3, CLEC5A, SLC25A44, NDST1, RCBTB2, CARD14, SRC, TFEB, ZNF24,
RNF185, NUP35, NDUFB11, SUGT1, SGO2, FAM174C, FMC1-LUC7L2, NLRP2B, KRTAP11-1, GGA3, FUBP3, SIRPA, GTF3C6, SERINC4, F2RL2, RORC, BAG4, TXK, HELZ2, WNK4, RBP4, ZNF160, BFSP1, MOGAT2, TMEM216,
HSBP1L1, NPRL3, CHGA, LSM1, NAPSA, SERPINH1, CYP3A4, TACSTD2, AMZ1, FAM107B, ARMCX5-GPRASP2, PIP5K1C, POMGNT1, GRAMD1B, COPS9, SMIM36, H3-3B, PDK4, FSD1L, NEDD1, CCDC25, TMED7, ANKRD66, PXMP2, FAM50A,
SLC14A2, SRRM1, B4GAT1, GPR179, RHOD, BTBD19, DPPA2, PLAG1, PCDH8, SUSD2, PRAMEF4, SH3BGRL3, PQBP1, NME6, NCF1, LRRC8E, ZNF853, OLAH, FAM186A, BLTP3A, LINC02210-CRHR1, CT45A8, ILF2, PTDSS2, LIME1,
GTF3C1, TARS2, RREB1, NBPF1, SMYD1, ZKSCAN1, ZXDC, SLC7A8, PGM2, ZFYVE19, RBM15B, CCDC80, FGF6, DHX34, MSI1, TNFSF18, CCT5, SLC30A2, CD207, SPINK7, OR5P2, CCDC144A, ZNF438, IL4, ADAR,
SH3TC2, CYP2C9, SH2D2A, DUSP4, ATPSCKMT, SPMAP2, TC2N, RHBDD3, TRAPPC3, KIF3C, EWSR1, PPAN-P2RY11, TRIP6, ACKR4, ZBTB3, GALNT15, LRRC31, TRMT10C, XPOT, ITPRIPL1, SNF8, TAS2R1, SIGLEC8, OR2B3, ZNF492,
PTTG2, PYCR1, SLPI, CCR7, SCART1, GPR87, IQCN, H2BK1, H2AB2, ABAT, XRCC5, GCGR, CASD1, RAB40AL, CCL19, CPA4, KLF8, OTUD7A, ZFAND2B, EBF4, FBXO36, PRR5L, GALNT14, CPLX3, RBMY1B,
RBMY1D, ARSI, LITAF, FAM90A1, TNFSF14, EHD3, CAPN14, OR7C2, PSAPL1, TIMM13, TATDN1, RPN1, RGMB, RLIM, JADE2, ACP3, POU2AF2, RHBDD2, ZNF512, NTF4, RBMY1J, TMEM209, PCYT2, TNXB, POLE3,
NCR3LG1, PSORS1C1, ABCD2, PADI4, PBX1, GNPNAT1, PNOC, TMEM191C, MBLAC1, TIMM17A, MYH14, PALLD, STYX, PRPF38B, NKAP, DEFB131A, ITGB1, TEX10, PSKH2, ACRV1, IFI16, NSG1, COTL1, YIF1B, TPX2,
MTA1, ABCF1, G3BP2, TM4SF5, SCGB3A2, PPARA, RNF40, EID3, ZNF254, PGRMC1, SPATC1, ZNF524, FAM237B, DPEP2NB, OIP5, RIPPLY3, RNF123, HCFC1R1, MAP3K11, VILL, DTD2, TNFRSF10C, PSMA7, IFT54, CEACAM20,
DCAF12, ASCC3, MEA1, PNMA1, CEMP1, PTMS, SBK3, MALSU1, MBD4, CBFB, LZTS1, INSRR, GATA3, OR51M1, SUDS3, MRTFB, TAF11L2, SAXO5, CHMP5, TMEM169, CHCHD4, AGAP6, IL20RB, SLCO2A1, LCT,
MORC1, NGF, CMTM5, ARMCX6, FAM114A1, AZU1, OR51T1, TNFRSF9, NR2C2, POC5, SIGLEC1, CHTF18, ZNF664, CILP2, TMEM170A, POGLUT2, GARIN4, TMEM270, IRF2-DT, SMARCC1, PPIH, ZYG11B, PCDHGA5, MTFR2, ANKRD37,
SULT1C4, SLC34A2, CX3CR1, FSCN2, PLEKHB1, NUGGC, ORAI2, SOX12, MAGEA8, PPP3R1, CYB5R3, SRSF3, CASP10, GTF2I, FAM234A, CSP2, TRAIP, THBD, P2RY14, BAG1, AGBL4, ZNF311, CLNK, HNRNPH2, SERTM1,
SP8, CMTR2, BRS3, LIN37, ELAVL4, TATDN2, CLVS1, FASTKD3, OR52R1, OR6N2, MARS1, OR8G3, SAXO3, INSL5, MCTS1, DLL3, PLA2G4D, AK1, VASH2, NPIPA2, MDH1, CYP3A7-CYP3A51P, YJU2, LINC02268, TMEM247,
TSLIG3C, HDGFL1, PCDHGB1, BAG6, LAMP2, SREK1IP1, ICAM5, RAMP2, VCL, MMP28, DUSP12, REP15, OR5M8, CEBPZOS, BORCS5, SPESP1-NOX5, TBC1D10B, RGS18, MRPL42, USP30, AGPAT2, ATG16L1, GABRA5, UNC13D, ECSIT,
OSBPL1A, TMPRSS4, ABCC11, TBXT, CCDC188, LHFPL7, RSPH10B2, LMNB2, RBP1, MCOLN1, SERPINE1, RAB37, REX1BD, SMIM40, SLC17A9, CDK2AP2, KLRG1, HS3ST4, ADGRF4, TMEM87B, KRT25, PPP1R42, GPR83, IGLL1, MTUS1,
SPATA3, ADGRA2, FAM53C, PPEF1, PPY, MS4A15, DTHD1, SLC25A18, PTH1R, FAM32A, USP28, XAGE2, GPHRA, TNNT3, RALB, ZNF624, RNF223, SLC2A2, CD46, MRPL43, PPP4C, TAS2R41, ZP4, PLAC1, DAZAP1,
EXOG, TIMP3, GALNT12, RHOH, CYP19A1, FKBP14, LCA5L, MAPK8, MYZAP, TRIM54, FAM163B, CHML, SRSF2, ARL9, SH2D3A, BOLA2B, SAMD4B, GMFG, MCM5, DIS3L2, GJC3, TRIM6-TRIM34, DHX35, ANKRD27, MTMR9,
TBC1D3L, TBC1D3K, TBC1D3E, OR8K1, TACC2, HIF1A, OR1I1, MS4A6E, VIM, EOMES, HOXD4, EFR3A, OVGP1, SLC9A8, DAW1, PCP4, POLDIP2, CMPK1, SPATA31D1, VMA12, TNFRSF12A, RPS6KB2, SLX1A, SLX1B, PDS5B,
RNF144B, RNFT1-DT, ANKDD1B, IGF2, AURKB, ADRM1, KEAP1, ATP23, MMP1, PPP1R3B, CHD1L, PGAP3, FMO5, PDK2, NLRP13, PRAMEF1, RBM45, CIROZ, AMN, PTPN1, HUNK, ZNF185, ADM, ACTL10, OR6C1,
MIPEP, SHQ1, SERPINB9, MYL12A, OR10G2, SPRY4, RPS15A, CKM, BDKRB1, PRR14L, UTS2B, DQX1, ITGB3BP, SH2D6, DDO, ZNF431, CMTM7, UTP20, GRM6, GJA1, AKAP4, KLF13, GPX2, SKIC8, PRSS37,
GTPBP6, CACNG1, C1GALT1C1, OR10A2, TNNI1, ZNF669, MINDY1, PRUNE1, A1CF, FGF9, KCNIP4, INHBC, UCK1, ICA1, EVX2, QNG1, ARL6IP4, TCEAL6, NFU1, DCTD, FHL5, RSPH6A, COL6A3, NAIP, ZNF683,
LAMA4, ATOSA, TSPY8, CCL16, TCIRG1, LYG2, S100A9, SIGLEC7, ADA, PCDHGC5, CACHD1, KARS1, CRACD, ITGB3, SCRN1, MAD1L1, RGPD1, CD151, CPEB2, DCX, CTRB1, DEFA4, PPHLN1, ARPP19, EDF1,
LRRC49, YAF2, ANXA8L1, SLC35B2, ABCF2, TNNT2, SEZ6, GNAI2, RAB11FIP2, HSPA9, LARS1, SEPTIN6, H2BC6, CSHL1, GFM2, MUC13, OR10Z1, ALOX15B, PYGM, APOA5, OR5M11, PRAMEF2, KIAA2012, CSH2, CSH1,
GGT5, PTPRU, CCDC122, FAM217B, SAMD8, TECPR2, OR14A16, SMG7, AHSA1, LOXL1, PLA2G15, S100A7, IVL, GYPC, RPS19BP1, VIPAS39, ATP6V1F, KRTAP10-12, PARVG, CINP, IL24, UBA2, DAPK1, CST1, GTF2A2,
SETD9, TTC3, PIGP, OR13D1, EPB42, VSTM2B, LAMC2, CXXC1, CD2, PCDHA6, GPATCH4, NDUFAB1, TOR1AIP2, HTR3E, CYLC1, ZNF337, DYNLL2, TPSG1, SPANXD, RSAD2, RAPGEF4, TICAM1, NEFM, ACADM, FAM216B,
HLA-DRB3, OR1D2, SLCO4C1, ARHGEF10, TIMELESS, PTH2, SLC16A13, ZNF850, STYK1, FANCF, PPM1K, ST6GALNAC1, TENT4A, TAGAP, SYS1, VEGFB, HNRNPA1L2, PAX3, NT5C1B-RDH14, MRPL54, MYBPC3, NPPB, UGT2A2, ZNF638, RERE,
ARMC10, CENPS-CORT, ALG6, SCNN1A, ANP32E, HMGCS2, MEMO1, RHAG, ANKRD1, XPR1, GPT, VRK1, ZNF75A, TNFSF15, MYCBP, KCNQ4, CADM4, TMEM35A, CBY2, ABLIM2, NID2, GLRB, UBE2R2, ZSCAN1, FRZB,
PIK3R4, HSFY2, TMEM52B, TMEM184C, ETV2, EIF1, ADAT3, TUBB4A, QRFPR, ELAC1, PCDHA4, IFIT3, TEX101, SCAMP4, DPP7, FAM185A, RTRAF, HPGDS, GLT8D2, SLC7A1, GOLGA6L6, SLC25A31, TRIM7, CEL, ATAD1,
TIGD1, FLNA, GGPS1, ABHD17C, EIF4E2, TET3, RRP1B, OR10Q1, BIRC3, TGFBI, OR2J3, LRRC14B, URM1, TSHB, UQCRC1, CPPED1, FPGS, GOLGA6L1, DVL1, HCFC2, COASY, SRPK3, INTS13, STRIT1, GOLGA6L24,
GOLGA6L26, CALCOCO2, FUOM, KCNV1, TEX14, MS4A8, TMEM208, TBC1D14, RAD51C, AMIGO1, ACSF2, DNAH10, OR6P1, STAB1, KPNA7, B4GALT1, TMIGD3, NUTM2D, NUTM2B, NUTM2A, NUDT22, ZNF32, ATP2A1, AGFG1, FERD3L,
AVEN, GSTM1, GSTM5, MLXIP, ARK2N, ZRSR2, FRAS1, IFNL1, ASB8, LIN9, RIPOR1, CTXND1, IGBP1C, ZNF213, OR51S1, SNED1, MUC17, CKAP5, SDF2L1, LRTM2, BRD8, GAB3, VHLL, LETMD1, RAB8A,
TUBAL3, ANGPTL3, SPRR1B, OOEP, DPEP2, LRRTM3, OR52H1, DDX43, ZNF433, MAP1LC3A, UTP23, VBP1, TBC1D1, ARAF, RAB30, KLHDC7A, POLG2, GPX6, GBP1, HBG1, SELENOV, KRTAP10-7, NLE1, OR4D5, TRAPPC2,
NOAZFP, PROCR, BTN2A2, PKLR, CHAC2, DNAJC25, STARD9, DNAH6, NELFE, ALDH1A3, MANEAL, TFR2, DNAJC25-GNG10, TMEM70, RPL39, PMFBP1, OFD1, CLPTM1, GJB3, NXPH1, ADCK5, STKLD1, SRY, ZNF90, RBBP5,
CCDC17, STK25, OR7D4, NBPF12, MCFD2, ELOC, SKIC2, CPHXL, ARTN, TMEM165, MEAF6, LYPD1, FSHR, SGPL1, TNN, RGS12, ZSCAN2, RSAD1, OR51F1, ANKRD9, CIB3, LRRC38, PIAS2, HOXB7, MAP3K9,
KRTAP16-1, ABCA1, SPPL2A, ZFAND6, HYPK, S100A4, S100A3, RPS6KA4, NPY5R, LRRC55, ERMP1, TMEM175, NBPF19, AKR7L, KDM3A, ACOT2, IRF7, ACP2, SATB2, MAP3K21, ECRG4, CPAP, SRD5A3, CDC42EP1, KATNBL1,
ZFP92, TTC9C, ABHD5, MAPK10, ETS1, OR2H1, TJAP1, ESF1, HNRNPUL2, CACNG7, SUGP1, MAST3, B3GNT4, TRIM47, NFKBIL1, AADACL2, LUC7L3, LYRM1, GPR160, TMEM233, MTMR1, OR11A1, CCR8, GPR139, DAD1,
PAPOLG, GSDME, ERGIC3, PDXK, VAV3, SIGLEC16, INTS12, PPIC, C8B, RMDN3, CER1, POU6F1, TDP1, ERMAP, CNPPD1, CALCRL, KCNK5, NHERF2, FSTL3, SSX5, SLC35E1, CDKAL1, SLC10A6, KRT77, RUVBL1,
RTN4R, ARHGEF19, SMARCD3, PLEKHG3, TMEM144, CLIP2, RERG, GINS4, MAGI2, F11R, RAG2, PWWP3B, FREY1, MOSMO, NR4A1AS, ACSS1, OSR1, SNRPD2, BLOC1S6, ABCB7, PPP1R14B, BPI, KLRG2, KRTAP20-4, FSTL1,
ADAM20, COX14, GDAP1L1, RNASE3, MPG, FLII, FABP5, SEC23A, UGT1A6, SLC26A9, NDUFA10, PIK3CG, GRB2, SLC45A2, MC1R, STON1-GTF2A1L, APOBEC3D, USP3, ASXL3, FXR1, ZNF513, PRDM9, PCDH12, CST4, MRPL40,
PDCD4, OPN1LW, ARL4C, TRIB3, EFNB2, QRSL1, GTPBP2, RTN4IP1, CUBN, SGPP2, SLC35G3, OCEL1, UMPS, HTR5A, WEE1, NKX2-2, MYOT, AP3B1, MYO18A, PCCB, SH3BP2, RAX2, FKBP5, AKR1C8, TEX50
